GO0015908 fatty acid transport
Mus musculus, miEAA, miRWalk GO mature

microRNAs (4):
- mmu-miR-15a-5p
- mmu-miR-181a-5p
- mmu-miR-24-3p
- mmu-miR-340-5p
